Organism: Mus musculus (genes given as human orthologs)
Source: Harmonizome dataset Allen Brain Atlas Adult Mouse Brain Tissue Gene Expression Profiles
Set type: tissue
Association: gene-tissue associations by differential expression of gene across tissues
Measurement: gene expression by in situ hybridization

High expression (248):
RGR, MAP3K21, MEX3D, RPGR, IL9R, GK, MEX3C, AMN, ARHGAP29, SYCP1, PMS1, EHF, NCAPG, IL5, TMEM132C, C4orf51, THOC1, INTS4, C9orf152, SPATS1, GFRA4, BPIFB3, BLM, SLCO1B3, RIPPLY2,
GTF2H4, LCA5L, TSGA13, VWDE, KRT31, CES5A, IL12A, OAZ3, OR52I2, DEPDC1B, SURF6, ADGRF5, TUBB2A, PLA2G1B, LCN8, SHD, TMEM170A, GHDC, TH, VAC14, PRMT7, CTRC, YWHAQ, ITGAE, SLC22A2,
TIPRL, MYNN, MEPE, TRMT10B, RNASE12, TRPA1, ZYG11A, PDCD1, CBLN2, RHCG, C21orf91, RECQL4, FPR2, ASPRV1, STX2, DNAJC3, DUSP12, GAL3ST4, RNF213, STPG4, GTSF1L, CLPTM1L, KIZ, TXK, UTP11,
LSM11, OR51B6, PRDM6, FAM76B, TNNT1, CDK1, GGPS1, YDJC, KRT16, SLC25A38, DYTN, GUCY2C, TIPE1, P2RX7, G3BP2, LSS, POU4F3, IFT57, NCK1, PLEC, CBLN4, PSTPIP1, XRCC2, BTBD6, PEX2,
MRGPRF, TFF1, GATA3, ZNF665, CAMSAP1, ABCA1, NUP210L, ZNF416, BTBD16, ZNF287, FGF16, RPP25, TSPO2, NSMCE2, RNF19A, CENATAC, TBC1D22A, ADAMTS15, XYLT2, CTPS1, KIRREL1, LCP2, LIN28A, PLXNB3, OR4K2,
VWCE, TFCP2L1, STAG3, RHBDL2, SHISA2, HSF2BP, RAB38, PLB1, RHOB, CDKN2A, CAVIN4, TGM5, TOR1B, CSRP1, NELL1, GRK6, BICDL2, SPNS3, VGLL1, VANGL1, BARX1, IL1B, NUDT13, DDR2, SLC10A2,
SDHAF2, ABHD12B, TMC5, TMEM82, B3GALT4, GPR12, SYT9, ZDHHC12, TCF7L1, RNF122, WDR41, MS4A2, WIPI1, ZSCAN21, SLC25A37, SLC6A3, SLC45A1, CENPP, HNF4G, GALK2, GDPD5, TDRD6, CLEC14A, ARL14EPL, UGT1A1,
SLC28A1, YBEY, NRAP, LARP7, UBE3D, PPP3R2, NUDT11, PCGF5, HGSNAT, DDX24, TBC1D23, BEND7, RRAD, C6orf120, FIGLA, APBB1IP, CFAP221, SNUPN, MMACHC, GDAP2, NME6, IFNB1, STOML3, FBXO9, CDC37,
SCG5, TEDDM1, FILIP1L, CGA, NLRP4, SIX6, C3orf38, LHFPL2, CRYBG1, ARFGAP2, GPR4, UBE2I, RAB37, ERCC6L2, OPN3, RAD54L2, OSER1, BIRC7, CLDND2, SECISBP2L, LYPD8, IRF2, ACTL9, DUOX1, EFNA4,
MEF2A, ACKR3, MEFV, SLC6A16, ZFAT, CLCF1, GABRA4, NHLRC3, VASH2, IER3, AGFG1, AMOTL1, WFDC1, SYTL3, EPHA2, ARL5C, SPTLC2, TYRP1, SRPK3, TRIM47, ARV1, GPHA2, POM121L2

Low expression (279):
RGSL1 GLOD5 OR51I2 LEP LGALS3 CCDC178 SPMIP8 ELF3 GEMIN5 C2orf81 SMOC2 TNIP3 RHOC IFNE B3GALT1 SCN3A SYT5 OR1D2 ALPG ADRA2C ZNF408 OR56A4 NEK8 GRPEL2 NANOG
NUBP2 HOXD13 ACRV1 HYLS1 MRGPRX3 PRSS22 CALR3 CCDC73 FREM2 BOLA1 ZNF711 RNF169 ATL2 MRPL24 FANCD2OS NAGK C1orf115 CDCA2 TERF2 RABL3 IGSF6 SLC44A5 KRT1 AOX1 BOC
SURF4 C12orf71 SLC67A2 CEL TREM1 LIPH PIK3C2A TRIM55 SPACA9 RNF41 HUNK P2RX2 SPEF2 PRPSAP1 HSD17B14 DTL TBC1D8B ATF1 DPP3 HHAT PHF7 PCDHGB1 COA4 KCTD20 BYSL
SIM1 FILIP1 ZDHHC18 TEX36 PIGF GIMAP4 UTS2B CXCR1 MBD2 ZNF503 BPIFA3 LRRK2 PTH EPHX1 PRLHR HSCB CEACAM19 SLC30A10 CFAP58 CTXN2 CHPT1 GALNT7 OR10A2 THUMPD2 C12orf60
SCGB3A2 EID2B PCLAF HEBP2 BTG3 BMP3 BLOC1S3 CD109 ODAD1 CYP2C18 PGR FSCN3 POU2F3 SLC39A12 SPMAP2L NEK6 SLC35D1 BMP2K EPO PSMB6 ADH1C METTL18 OR4D6 PAK6 UTRN
C20orf173 ANGPTL4 MIOX GREB1L GATA6 IL5RA TINAGL1 VRTN FOLR1 BTG1 GRM6 CDC73 C1QTNF3 CD84 B3GNT7 KRT71 PATL2 ZFP82 TMTC1 ARMH1 MEI1 PTS PRR9 HSPG2 C2orf80
TM2D2 BET1 MXD1 PRSS38 SPINT1 MRGPRG LOC102288414 NSUN6 TCOF1 TMPRSS11F RMDN2 PRR5 COX4I2 SENP1 EPYC FGF6 ROCK1 LCMT2 GREM1 LIN9 SALL3 EML5 CCDC80 SOCS3 DNASE1L1
OR1S1 MORN5 GRK4 MOCOS KDM6A PROK2 SLC2A2 ALPK2 COX6A1 ABHD14A LRIT1 ONECUT2 SS18 RCOR2 HGS ZNF879 PAX7 TRPV2 SSBP3 HSF2 ZNF799 RHBDL3 CFI HOXB1 GP9
WBP2NL RGS18 TMEM109 MGAT2 MAPKAPK3 SYNC DNTTIP2 STEAP3 HTRA4 NOTCH4 REG1A GRM2 ACBD7 TIGD4 SRSF9 A4GALT MFRP ZNF627 QRFP ITGB5 DEFB116 TBX15 NUP153 PSMD12 QRICH2
TSN UBE2L6 CD19 IL36B AKR1B1 KATNBL1 FSIP1 GPR156 TATDN3 DENND4C GPAM XDH DNAAF6 PLAC8L1 B3GNT5 EDDM3B KRT28 SPAG16 FCHO2 MAGEB5 CYP24A1 MCM9 AXDND1 ABHD2 HYKK
OR13G1 MAST4 TFAP2B LILRB3 POLD4 CFAP57 COX17 FKBP11 PDAP1 PLD1 RAI14 PRDM16 EXOC5 GCA GLYCTK EHHADH VCPKMT CRYZ PTGER1 CDKL4 GDF9 EFHC1 NFIL3 TRDN DIP2C
KLHL32 IBSP ZNF652 KLK14

Set: Subparafascicular nucleus, parvicellular part
